Compound: CHEMBL1682540
Species: Homo sapiens
Database: DSigDB
Evidence: kinase inhibitor profiling, Roche panel

Targets (1):
- CLK4 (CDC like kinase 4): Ki 12.5893 nM
